Organism: Homo sapiens
Source: Harmonizome dataset CCLE Cell Line Gene CNV Profiles
Set type: cell line
Association: gene-cell line associations by copy number variation of gene across cell lines
Measurement: copy number variation by microarray

High copy number (27):
MPV17L, BMERB1, LOC146481, LOC100130700, ABCC6P2, LOC283914, NPIPA1, NOMO1, UPK3B, ARNT, PDXDC1, FGF1, DUSP22, LOC390705, C5orf24, CAMLG, DDX46, CATSPER3, TXNDC15, MIR4461, PCBD2, ACSL6, CSF2, IL3, PITX1,
P4HA2, MIR1289-2

Low copy number (359):
ATP9A, NRAP, GNA14, ADAMTS9-AS2, SCUBE1, QRFPR, CHST3, TMEM131L, TBATA, LOC100506085, GALNTL6, GGT3P, DOCK10, LMNTD1, HIF1A, EFNA5, OR8U8, AKAP6, MIR4295, IRX2, PTGER4P2-CDK2AP2P2, SPTLC3, FAM74A3, SPATA31A3, ZNF658,
PRODH, CDKAL1, FAM27B, FAM27C, AQP7P1, TCF7L2, ITGA9, NPAS3, SMARCB1, ESPNP, RAB3C, VTI1A, SFMBT1, FAM74A1, FOXD4L5, SORCS2, ANKRD20A1, TRIM64B, LOC642236, GLI3, CDKN2B, LOC642929, AQP7P3, TRIM62, AK2,
AZIN2, TMEM54, HPCA, MIF, SLC2A11, MIF-AS1, DERL3, FOXD4L3, ZNG1E, S100PBP, RNF19B, FNDC5, EGLN3, CDKN2B-AS1, LOC100132352, ADAM12, NHSL3, YARS1, TLCD4-RWDD3, LRR1, RPS29, DNAAF2, RPL36AL, MGAT2, GUCD1,
SNRPD3, LINC01599, VCPKMT, ARF6, NEMF, KLHDC2, TSLIG1, RBBP4, FGF7P6, ZBTB8B, POLE2, KLHDC1, SYNC, ADORA2A, POM121L10P, TSSK3, FAM229A, BSDC1, BCRP3, GGT1, LRRC75B, LINC01588, POM121L9P, ZBTB8A, TOP1P2,
PIWIL3, ANKRD20A4P, TMX1, LINC00640, L2HGDH, SOS2, TINAGL1, FERMT2, FAM167B, HDAC1, MARCKSL1, SUSD2, LINC01226, GGT5, LHFPL7, PEF1, VPS13B, FABP3, UPB1, DMAC2L, CDKL1, CRYBB3, ABHD12B, TMEM234, IQCC,
MTMR9LP, DCDC2B, EIF3I, CCDC28B, PTGDR, PTGER2, HCRTR1, TXNDC16, GNPNAT1, LCK, LRFN2, SERINC2, ZCCHC17, SNRNP40, LOC100128531, FRMD6-AS1, RTRAF, MAP4K5, TMEM39B, MIR4254, PTP4A2, TXLNA, APOBEC3C, NKAIN1, PYGL,
TRIM9, ERO1A, SGSM1, NID2, COL16A1, MIR5580, BMP4, MIR548Y, KHDRBS1, C22orf46P, SNU13, ATL1, KPNA6, CCDC157, RNF215, SEC14L2, KIAA1656, MTFP1, SPOCD1, CTDSPL, GNG2, RPL10L, ADGRB2, TEF, ZC3H7B,
CNIH1, GMFB, CGRRF1, CDKN3, CHADL, PHF5A, TOB2, OSM, CASTOR1, SF3A1, LIF, TBC1D10A, MORC2-AS1, SAV1, APOBEC3D, MORC2, L3MBTL2, CSDC2, PMM1, POLR3H, SLC35E4, SDC4P, SEC14L4, SEC14L6, SEC14L3,
PES1, TCN2, MIR3200, DESI1, XRCC6, ACO2, KIAA0586, PSMA3, TIMM9, DACT1, TOMM20L, DDHD1, CRYBB2, PSMC6, STYX, UQCR10, ASCC2, DHRS7, RFPL1S, RFPL1, GPR135, L3HYPDH, SNORD125, MIR3653, AP1B1,
RANGAP1, MTMR3, UCHL1, LINC00520, TBPL2, SOCS4, WDHD1, MAPK1IP1L, FBXO34, DLGAP5, KIAA1671, NSUN7, FCF1, AREL1, RPS6KL1, DLST, YLPM1, PROX2, FOS, LINC01220, PGF, NEK9, TMED10, JDP2, ACOT6,
PNMA1, ACOT4, DNAL1, DCAF4L1, SLC30A9, NIPSNAP1, LOC440896, LGALS3, SHISA3, PDS5A, LOC401127, MIR4709, NPC2, ISCA2, LIAS, NIN, ZNF410, UGDH, ENTPD5, PTGR2, NUMB, HORMAD2, DUSP18, GAL3ST1, OSBP2,
ARID4A, TUG1, ACTR10, FBXW4P1, SIX1, SLC25A17, ZMAT5, PHOX2B, SRRD, HPS4, TFIP11, ASPHD2, CABP7, SELENOM, NEFH, SIX6, EIF2B2, ZC2HC1C, MLH3, ACYP1, INPP5J, C14orf39, RHBDD3, ZNF70, CHCHD10,
VPREB3, MMP11, C22orf15, JKAMP, CCDC175, CHRNA9, PSEN1, DRICH1, MIR4766, MIR4802, KTN1-AS1, KTN1, RPL13AP3, MIR4308, DNAJB7, RIOX1, ST13, XPNPEP3, NAALADL2, GPATCH2L, ARHGAP5-AS1, RPS19BP1, ATF4, AP5M1, CCDC198,
NAA30, TC2N, SNORD139, SNORD43, SNORD83B, SNORD83A, CATSPERB, TMEM33, GPR137C, CCDC134, SPECC1L, FRMD6-AS2, ADAM20, MECR, ALDH6A1, BBOF1, TMEM260, WDR19, RPL9, RFC1, THOC5, SNORD103C, MIR4505, PSMA3-AS1, EAPP,
SIX4, TRMT5, CDC50B, PUM1, CRYBA4, CES5AP1, ZDHHC8BP, CRYBB1, BEND4

Set: SLR24
cell line derived from kidney (Cancer Cell Line Encyclopedia)
